Organism: Homo sapiens
Source: miEAA, NPInter precursor

microRNAs (1):
- hsa-mir-150

microRNA set: NONHSAG037369
